Human papillomavirus 93: curated Gene Ontology annotations
Source: UniProt-GOA
Evidence codes: IPI physical interaction

protein binding (molecular function, GO:0005515)
- E7 (Protein E7): enables, IPI with UniProtKB:O15111 PMID:22776252
